# Anterior chamber synechiae

Organism: Homo sapiens
Source: Human Phenotype Ontology gene annotations

Genes with this phenotype in their diseases (10):
- PTPN2 (protein tyrosine phosphatase non-receptor type 2): Oligoarticular juvenile idiopathic arthritis (ORPHA:85410, occasional)
- NDP (norrin cystine knot growth factor NDP): Norrie disease (ORPHA:649, very frequent)
- IL2RB (interleukin 2 receptor subunit beta): Oligoarticular juvenile idiopathic arthritis (ORPHA:85410, occasional)
- PTPN22 (protein tyrosine phosphatase non-receptor type 22): Oligoarticular juvenile idiopathic arthritis (ORPHA:85410, occasional)
- ANKRD55 (ankyrin repeat domain 55): Oligoarticular juvenile idiopathic arthritis (ORPHA:85410, occasional)
- CD247 (CD247 molecule): Oligoarticular juvenile idiopathic arthritis (ORPHA:85410, occasional)
- STAT4 (signal transducer and activator of transcription 4): Oligoarticular juvenile idiopathic arthritis (ORPHA:85410, occasional)
- OTX2 (orthodenticle homeobox 2): syndromic microphthalmia type 5 (OMIM:610125, 1/3)
- B3GLCT (beta 3-glucosyltransferase): Peters plus syndrome (ORPHA:709, very frequent)
- IL2RA (interleukin 2 receptor subunit alpha): Oligoarticular juvenile idiopathic arthritis (ORPHA:85410, occasional)

Further genes annotated to more specific terms (29):
- ADAMTS17 (ADAM metallopeptidase with thrombospondin type 1 motif 17)
- ALMS1 (ALMS1 centrosome and basal body associated protein)
- ASPH (aspartate beta-hydroxylase)
- ATOH7 (atonal bHLH transcription factor 7)
- CABP4 (calcium binding protein 4)
- COL18A1 (collagen type XVIII alpha 1 chain)
- COL8A2 (collagen type VIII alpha 2 chain)
- CYP1B1 (cytochrome P450 family 1 subfamily B member 1)
- FAS (Fas cell surface death receptor)
- FOXC1 (forkhead box C1)
- FOXE3 (forkhead box E3)
- GRHL2 (grainyhead like transcription factor 2)
- HLA-DRB1 (major histocompatibility complex, class II, DR beta 1)
- HMX1 (H6 family homeobox 1)
- KCNJ13 (potassium inwardly rectifying channel subfamily J member 13)
- LARGE1 (LARGE xylosyl- and glucuronyltransferase 1)
- LCA5 (lebercilin LCA5)
- LRAT (lecithin retinol acyltransferase)
- MIR204 (microRNA 204)
- NOTCH3 (notch receptor 3)
- OVOL2 (ovo like zinc finger 2)
- PAX6 (paired box 6)
- PITX2 (paired like homeodomain 2)
- PRPH2 (peripherin 2)
- PXDN (peroxidasin)
- RPE65 (retinoid isomerohydrolase RPE65)
- SPATA7 (spermatogenesis associated 7)
- VSX1 (visual system homeobox 1)
- ZEB1 (zinc finger E-box binding homeobox 1)

Identifier: HP:0007833
Parent terms: is a Abnormal anterior chamber morphology
Child terms with annotated genes: Anterior synechiae of the anterior chamber (14); Posterior synechiae of the anterior chamber (20)
